Organism: Homo sapiens
Source: Harmonizome dataset TargetScan Predicted Nonconserved microRNA Targets
Set type: microRNA
Association: target gene-microRNA associations predicted using nonconserved miRNA seed sequences
Measurement: association by computational motif search

Genes (348):
CNGA3, SLC60A1, WASHC4, ZNF558, TUBA1B, KANSL3, FAM161B, ZNF687, NDUFA8, WWP2, REDIC1, COPA, BET1L, DEPTOR, CACNB4, VPS13A, PNPLA8, CNGB1, PCDHA9, UTP15, CLDN1, SKA3, UGT2B17, SMIM9, COA5,
C1orf174, TDP1, DORIP1, TRAPPC2, MTMR6, TIGD6, CP, SCNM1, RSBN1L, RGS13, WNT2, TMEM223, TYW5, RNF182, TNFAIP8L2-SCNM1, GPR82, FER, MYF6, ANO10, MRNIP, TXNDC12, ZNF506, NANOGNB, APAF1, THAP10,
ZNF814, NETO2, ASAP2, BTN3A3, SERPINA5, ARMC2, AIMP1, AVPR1A, FGF9, SLC12A2, ZNF571, FARP1, RRM2, NRG1, SEC23IP, PLEKHG7, RAB39A, SLC18A2, UCHL3, ATP6V1C2, RBM12B, SLC15A5, LPAR6, SLC39A12, NOTCH2NLA,
ENDOU, NPAT, ZFP36L1, PSME3IP1, PPP1R9A, KLF8, VEZT, PCDHB3, ENAM, SEMA3C, AQP4, BTNL3, RAD51B, ZNF277, SH3GLB1, ZNF229, PTAR1, CYP4Z1, PRR16, SPARCL1, ORC4, MMD2, SKIL, CYP19A1, CATSPERT,
SERPINB2, SRPK2, UBE2J1, PALS1, SMURF2, PDZK1, SCAF11, RCBTB2, MFF, SNX4, ATP11A, GMFB, COX18, CCPG1, DPP9-AS1, RFX3, STRIP2, WNT16, IFT57, LTBR, MELTF, CNGA1, DEAF1, C1D, BNIP5,
TCAIM, NUSAP1, ACTA1, CLU, ZNF793, ZNF561, TINAG, PRUNE2, CCR3, VWA8, NIFK, SNX31, POT1, FAM76B, HOMEZ, NXNL2, ZNF280C, CNGB3, POFUT3, STAC, CCNG2, DRAM1, RBM24, RNF6, TTC3,
CYP2U1, PDZD2, UST, IRGQ, PCYOX1, TSLP, KLHL8, TBX3, WNK3, TTC22, OOSP2, KATNBL1, BIN2, SPDYA, WDR17, ZNF547, NIPSNAP3A, NIPSNAP3B, PRNP, WDR26, RAB39B, POLR1F, LCOR, ITCH, NSUN2,
CAV2, PTPRZ1, ANXA6, INAVA, FHIP2A, ACADM, TRPC5OS, KMT5B, KANSL1L, SLC41A2, DPY19L3, TMEM86A, FUNDC2, GNRHR, RABL2A, PLCH1, ZNF529, LUC7L2, TNFSF10, POLA1, ID4, PAPOLB, PAPOLA, MCM10, RPAIN,
CCL18, ETFRF1, TMEM144, MRE11, PCGF3, ANGPTL3, DAZAP2, CACNB2, FBXL5, CBR4, UGGT1, PARP14, DTWD2, MSTN, WDR36, MAP3K19, ZBTB33, ELK3, MAPK1, TMEM267, VPS45, OSMR, HSDL2, SCIN, GART,
UBA5, SPHKAP, SIGLEC5, ASF1A, CSNK1A1L, RNMT, PLEKHB2, PIBF1, CEP162, PLN, NFAT5, SLC2A2, RABL2B, SYNM, BFAR, UCHL5, ASB9, TIFA, EGF, ANXA8L1, BCAP29, CACNA1G, SLCO2B1, PRSS12, TEX12,
RNF26, RNF20, POLR2M, RFWD3, CIAO1, FMN2, FAABTP, RAB3GAP2, CLDN12, MS4A14, GCOM1, MAP3K7CL, PRKAA2, SNAPC3, PPP1R16B, SLC36A4, NCAM1, PARS2, ANXA8, ZNF225, RERG, RBM22, ZNF20, CYFIP1, ZNF562,
PPP1R3D, POLG, GEMIN8, MTRNR2L8, PPIP5K2, RBM41, PLAAT5, RHPN2, ZBTB14, CLIC6, ARL2BP, GPD1L, SSTR1, SLC30A5, CPT1A, ANAPC1, TSPYL6, KRIT1, GSAP, PHTF2, SHOX, PRKAR1A, ARHGAP11A, ZNF548, SLC30A4,
MSL2, PLAG1, CCN2, RIOK3, TMEM47, COX16, SYNJ2BP-COX16, G3BP2, TECRL, SVEP1, RBM33, SLCO5A1, CLIP3, MAPK1IP1L, ARMS2, RTL4, POMP, TRPM8, CNOT7, GSE1, APOL6, JADE2, C1orf141, RSBN1, APPL1,
COL1A2, PRKCI, RSAD2, MYO5A, ZNF254, SPIN2A, LMAN1, LEMD2, POTEC, TAF5L, OBSL1, PDGFRA, INTS6, CCDC121, CDH17, LOC253044, KCTD10, ZNF322, CCDC43, SIM2, SPATA13, IL2RA, SPIN2B

Gene set: hsa-miR-569
microRNA 569. microRNAs (miRNAs) are short (20-24 nt) non-coding RNAs that are involved in post-transcriptional regulation of gene expression in multicellular organisms by affecting both the stability and translation of mRNAs. miRNAs are transcribed by RNA polymerase II as part of capped and polyadenylated primary transcripts (pri-miRNAs) that can be either protein-coding or non-coding. The primary transcript is cleaved by the Drosha ribonuclease III enzyme to produce an approximately 70-nt stem-loop precursor miRNA (pre-miRNA), which is further cleaved by the cytoplasmic Dicer ribonuclease to generate the mature miRNA and antisense miRNA star (miRNA*) products. The mature miRNA is incorporated into a RNA-induced silencing complex (RISC), which recognizes target mRNAs through imperfect base pairing with the miRNA and most commonly results in translational inhibition or destabilization of the target mRNA. The RefSeq represents the predicted microRNA stem-loop. [provided by RefSeq, Sep 2009] (NCBI Entrez Gene Database, 693154)
Link: http://www.targetscan.org/cgi-bin/targetscan/vert_70/targetscan.cgi?mirg=hsa-miR-569
